GO term: voltage-gated potassium channel activity
Species: Pseudomonas aeruginosa PAO1
Database: Gene Ontology annotations
Description: Enables the transmembrane transfer of a potassium ion by a voltage-gated channel. A voltage-gated channel is a channel whose open state is dependent on the voltage across the membrane in which it is embedded.
Identifier: GO:0005249
Synonyms: voltage gated potassium channel activity; voltage-dependent potassium channel activity; voltage-gated potassium ion channel activity; voltage-sensitive potassium channel
Parent terms: is a potassium channel activity; is a voltage-gated monoatomic cation channel activity
Aspect: molecular function
Evidence codes: IEA electronic annotation

Genes annotated directly (1):
- PA1496 (potassium channel): enables, IEA
